RNA-binding protein and cell line: NPM1 K562
Species: Homo sapiens
Database: ENCODE eCLIP, as collected in the RBP Gene Set Collection v1.0
Content: genes whose RNA carries reproducible eCLIP peaks of the protein in the named cell line

Bound RNAs (32):
- HMGB2 (high mobility group box 2)
- SNX5 (sorting nexin 5)
- EGFL7 (EGF like domain multiple 7)
- MIR126 (microRNA 126)
- SNORA53 (small nucleolar RNA, H/ACA box 53)
- OVOL2 (ovo like zinc finger 2)
- SEC31A (SEC31 homolog A, COPII component)
- MIR19A (microRNA 19a)
- NEAT1 (nuclear paraspeckle assembly transcript 1)
- SNORD3B-1 (small nucleolar RNA, C/D box 3B-1)
- MIR17HG (miR-17-92a-1 cluster host gene)
- XPO1 (exportin 1)
- HSP90AA1 (heat shock protein 90 alpha family class A member 1)
- SLC25A3 (solute carrier family 25 member 3)
- THAP9-AS1 (THAP9 antisense RNA 1)
- HSP90B1 (heat shock protein 90 beta family member 1)
- U2AF2 (U2 small nuclear RNA auxiliary factor 2)
- CDHR5 (cadherin related family member 5)
- SLC26A5 (solute carrier family 26 member 5)
- NUCKS1 (nuclear casein kinase and cyclin dependent kinase substrate 1)
- SNORD17 (small nucleolar RNA, C/D box 17)
- NUCLEOLIN (nucleolin multifunctional protein)
- ANP32B (acidic nuclear phosphoprotein 32 family member B)
- RPS3 (ribosomal protein S3)
- HNRNPM (heterogeneous nuclear ribonucleoprotein M)
- CTC1 (CST telomere replication complex component 1)
- SNORD15A (small nucleolar RNA, C/D box 15A)
- EIF5B (eukaryotic translation initiation factor 5B)
- MYO9A (myosin IXA)
- C10orf90 (chromosome 10 open reading frame 90)
- GREB1 (growth regulating estrogen receptor binding 1)
- EGR2 (early growth response 2)
